GO term: mRNA processing
Species: Xenopus laevis
Database: Gene Ontology annotations
Description: Any process involved in the conversion of a primary mRNA transcript into one or more mature mRNA(s) prior to translation into polypeptide.
Identifier: GO:0006397
Parent terms: is a RNA processing; is a mRNA metabolic process
Child terms with annotated genes: mRNA splicing, via spliceosome (143); 7-methylguanosine mRNA capping (5); mRNA 3'-end processing (22); mitochondrial mRNA processing (1)
Aspect: biological process
Evidence codes: IEA electronic annotation; ISS sequence or structural similarity

Genes annotated directly (1):
- mettl16.L (methyltransferase 16, RNA N6-adenosine L homeolog): acts upstream of or within, ISS; IEA

Genes annotated directly: acts upstream of or within, IEA (40):
- alkbh5.L (alkB homolog 5, RNA demethylase L homeolog)
- bcas2.L (breast carcinoma amplified sequence 2 L homeolog)
- casc3.L (CASC3, exon junction complex subunit L homeolog)
- casc3.S (CASC3, exon junction complex subunit S homeolog)
- dbr1.L (debranching RNA lariats 1 L homeolog)
- dbr1.S (debranching RNA lariats 1 S homeolog)
- ern1.L (endoplasmic reticulum to nucleus signaling 1 L homeolog)
- ern1.S (endoplasmic reticulum to nucleus signaling 1 S homeolog)
- ern2.L (endoplasmic reticulum to nucleus signaling 2 L homeolog)
- ern2.S (endoplasmic reticulum to nucleus signaling 2 S homeolog)
- gpatch1.L (G-patch domain containing 1 L homeolog)
- hnrnpl.L (heterogeneous nuclear ribonucleoprotein L L homeolog)
- hnrnpl.S (heterogeneous nuclear ribonucleoprotein L S homeolog)
- hnrnpll.L (heterogeneous nuclear ribonucleoprotein L like L homeolog)
- hnrnpll.S (heterogeneous nuclear ribonucleoprotein L like S homeolog)
- lsm1.L (LSM1 homolog, mRNA degradation associated L homeolog)
- lsm1.S (LSM1 homolog, mRNA degradation associated S homeolog)
- lsm2.L (LSM2 homolog, U6 small nuclear RNA and mRNA degradation associated L homeolog)
- ptbp1.L (polypyrimidine tract binding protein 1 L homeolog)
- ptbp1.S (polypyrimidine tract binding protein 1 S homeolog)
- ptbp3.L (polypyrimidine tract binding protein 3 L homeolog)
- ptbp3.S (polypyrimidine tract binding protein 3 S homeolog)
- rbbp6.L (RB binding protein 6, ubiquitin ligase L homeolog)
- rbm23.L (RNA binding motif protein 23 L homeolog)
- rbm39.L (RNA binding motif protein 39 L homeolog)
- smn1.L (survival of motor neuron 1 L homeolog)
- smn1.S (survival of motor neuron 1 S homeolog)
- smndc1.S (survival motor neuron domain containing 1 S homeolog)
- ssu72.L (SSU72 homolog, RNA polymerase II CTD phosphatase L homeolog)
- syf2.S (SYF2 pre-mRNA splicing factor S homeolog)
- tdrd3.S (tudor domain containing 3 S homeolog)
- thoc2.L (THO complex 2 L homeolog)
- thoc2.S (THO complex 2 S homeolog)
- thoc7.S (THO complex 7 S homeolog)
- u2af2.L (U2 small nuclear RNA auxiliary factor 2 L homeolog)
- u2af2.S (U2 small nuclear RNA auxiliary factor 2 S homeolog)
- usp39.L (ubiquitin specific peptidase 39 L homeolog)
- usp39.S (ubiquitin specific peptidase 39 S homeolog)
- xrn2.L (5'-3' exoribonuclease 2 L homeolog)
- ythdc1.L (YTH N6-methyladenosine RNA binding protein C1 L homeolog)

Genes annotated directly: acts upstream of or within, ISS (6):
cbll1.S, cmtr1.S, mettl14.L, nudt21.L, prmt9.L, wtap.L

Further genes annotated to more specific terms (162):
aqr.L, cdc40.L, cdc40.S, cdc5l.L, cdc5l.S, cfap410.S, clns1a.L, clns1a.S, clp1.L, cmtr1.L, cmtr2.L, cpsf2.L, cpsf2.S, cpsf3.L, cpsf3.S, cpsf4.L, cpsf4l.S, cpsf6.S, crnkl1.S, cstf1.L, cstf1.S, cstf2.L, cstf3.S, cwc15.L, cwc15.S,
cwc22.S, ddx23.L, ddx23.S, ddx41.L, ddx42.L, ddx46.L, dhx16.S, dhx38.L, dhx38.S, dhx9.L, gcfc2.S, gemin2.S, gemin4.L, gemin6.L, gemin6.S, gemin8.L, gemin8.S, gpkow.S, hnrnpc.L, htatsf1.S, ilf3.L, ilf3.S, isy1.L, khdc4.L, lsm3.L,
lsm3.S, lsm4.L, lsm4.S, lsm6.L, lsm7.S, lsm8.L, lsm8.S, luc7l.L, luc7l.S, luc7l2.S, luc7l3.L, luc7l3.S, ncbp2.L, nhp2.L, nhp2.S, pabpn1.L, pabpn1.S, paxbp1.L, paxbp1.S, pcf11.S, phf5a.S, plrg1.L, plrg1.S, ppie.L, prmt7.L,
prp4k.L, prp4k.S, prpf19.L, prpf3.S, prpf31.L, prpf31.S, prpf38a.S, prpf38b.L, prpf38b.S, prpf40a.L, prpf40a.S, prpf40b.L, prpf40b.S, prpf6.L, prpf6.S, prpf8.S, qki.L, qki.S, rbm17.L, rbm22.S, rbm5.L, rbm5.S, rbm8a.L, rbm8a.S, rbmx2.L,
rngtt.S, rnmt.L, rsrc1.L, rsrc1.S, sart1.S, scnm1.L, sde2.S, sf1.S, sf3a1.L, sf3a1.S, sf3a3.S, sf3b1.L, sf3b1.S, sf3b4.L, sf3b4.S, sf3b5.S, sf3b6.L, sf3b6.S, slu7.L, smu1.L, smu1.S, snrnp200.S, snrnp25.S, snrnp70.L, snrpa1.L,
snrpa1.S, snrpc.S, snrpd1.S, snrpd2.L, snrpd3.L, snrpd3.S, snrpe.L, snrpe.S, snrpf.S, snrpg.L, snrpg.S, snu13.L, snu13.S, snw1.L, snw1.S, srsf10.S, strap.L, tbrg4.L, tent2.S, tfip11.L, txnl4a.S, txnl4b.S, u2af1.L, u2af1.S, wbp4.L,
wbp4.S, wdr33.L, wdr33.S, xab2.L, XB5939409.L, yju2.L, yju2b.L, zcchc8.L, zcrb1.L, zmat2.L, zmat2.S, zrsr2.L
